Relations of Homo sapiens KLHL42 in curated interaction databases, through Pathway Commons

KLHL42 interacts with ADD1 (BioGRID) [PMID 32296183]; AFAP1L1 (BioGRID) [PMID 33961781]; ANKRD33 (IntAct/BioGRID) [PMID 32296183]; ANKRD39 (BioGRID) [PMID 33961781]; ANXA2 (IntAct/BioGRID) [PMID 28514442]; ARL6 (BioGRID) [PMID 33961781]; ATP9A (BioGRID) [PMID 33961781]; C3orf18 (BioGRID) [PMID 33961781]; CALCOCO2 (IntAct/BioGRID) [PMID 25416956]; CDCA4 (IntAct/BioGRID) [PMID 32296183]; CKMT2 (IntAct/BioGRID) [PMID 32296183]; COIL (IntAct/BioGRID/HPRD) [PMID 16713569]; COP1 (BioGRID) [PMID 19295130]; COPS3 (BioGRID) [PMID 19295130]; COPS4 (BioGRID) [PMID 19295130]; COPS5 (IntAct/BioGRID) [PMID 18850735, 21145461, 31950832]; COPS6 (IntAct/BioGRID) [PMID 19615732, 21145461]; CSNK1E (IntAct/BioGRID) [PMID 28514442, 33961781]; CT55 (IntAct/BioGRID) [PMID 32296183]; CUL3 (IntAct/BioGRID) [PMID 19256485, 19261606, 19295130, 21145461, 25011449, 28514442 and 6 more]; CUL5 (IntAct/BioGRID) [PMID 21145461]; CYB5D2 (IntAct/BioGRID) [PMID 28514442, 33961781]; DAO (IntAct/BioGRID) [PMID 28514442, 33961781]; DAZAP2 (IntAct/BioGRID) [PMID 32296183]; DCUN1D1 (IntAct/BioGRID) [PMID 21145461].
KLHL42 interacts with DCUN1D2 (BioGRID) [PMID 33961781]; DDI1 (IntAct/BioGRID) [PMID 25416956, 32296183]; DLX6 (BioGRID) [PMID 33961781]; EIF1AD (BioGRID) [PMID 33961781]; EVA1B (BioGRID) [PMID 33961781]; FAM168A (IntAct/BioGRID) [PMID 25416956]; GAS2L1 (IntAct/BioGRID) [PMID 26186194, 28514442, 33961781]; GLMN (IntAct/BioGRID) [PMID 28514442, 33961781]; GPS1 (BioGRID) [PMID 33961781]; GSTM3 (BioGRID) [PMID 26186194]; IL1F10 (BioGRID) [PMID 33961781]; INCA1 (IntAct/BioGRID) [PMID 32296183]; ISCA1 (BioGRID) [PMID 33961781]; KATNA1 (BioGRID) [PMID 19261606]; KHDRBS2 (IntAct/BioGRID) [PMID 28514442, 33961781]; KLHDC2 (IntAct/BioGRID) [PMID 28514442, 33961781]; KRTAP19-4 (IntAct/BioGRID) [PMID 32296183]; LDLRAD1 (BioGRID) [PMID 33961781]; MRM3 (IntAct/BioGRID) [PMID 28514442, 33961781]; MSTN (BioGRID) [PMID 33961781]; MT1F (BioGRID) [PMID 33961781]; MTPN (BioGRID) [PMID 33961781]; MYOG (IntAct/BioGRID) [PMID 32296183]; OIP5 (IntAct/BioGRID) [PMID 32296183]; OSTF1 (IntAct/BioGRID) [PMID 28514442, 32296183, 33961781].
KLHL42 interacts with P4HB (IntAct/BioGRID) [PMID 32296183]; PAK4 (IntAct/BioGRID) [PMID 26186194, 28514442]; PCMT1 (IntAct/BioGRID) [PMID 26186194, 28514442, 33961781]; PFDN5 (IntAct/BioGRID) [PMID 32296183]; PLEKHN1 (BioGRID) [PMID 33961781]; POMC (IntAct/BioGRID) [PMID 32296183]; RAB43 (BioGRID) [PMID 33961781]; RBX1 (BioGRID) [PMID 33504946, 33961781]; RCN3 (IntAct/BioGRID/HPRD) [PMID 16189514]; REL (IntAct/BioGRID) [PMID 32296183]; RIGI (BioGRID) [PMID 32513696]; RNF126 (IntAct/BioGRID) [PMID 26186194, 28514442, 33961781]; RNF135 (IntAct/BioGRID) [PMID 28514442]; SEMA4C (BioGRID) [PMID 33961781]; SERTAD1 (IntAct/BioGRID/HPRD) [PMID 16189514, 32296183]; SERTAD3 (IntAct/BioGRID) [PMID 32296183]; SHISA6 (BioGRID) [PMID 33961781]; SSX2IP (IntAct/BioGRID) [PMID 25416956]; STAM2 (IntAct/BioGRID) [PMID 25416956, 32296183]; STXBP4 (IntAct/BioGRID) [PMID 25416956, 31515488]; SYNC (IntAct/BioGRID) [PMID 28514442]; TCEAL9 (BioGRID) [PMID 33961781]; TCL1A (BioGRID) [PMID 33961781]; TEKT2 (IntAct/BioGRID) [PMID 26186194, 28514442, 33961781]; TNNI3K (BioGRID) [PMID 33961781].
KLHL42 interacts with TRIM23 (IntAct/BioGRID) [PMID 25416956, 32296183]; TRIM54 (IntAct/BioGRID) [PMID 32296183]; TTC23 (IntAct/BioGRID) [PMID 32296183]; TULP3 (IntAct/BioGRID) [PMID 28514442, 33961781]; UBE2E3 (BioGRID) [PMID 19256485]; UBE2M (IntAct/BioGRID) [PMID 28514442, 28581483, 33961781]; UBQLN1 (IntAct/BioGRID/HPRD) [PMID 16189514, 25416956, 32296183]; UBQLN2 (IntAct/BioGRID) [PMID 32296183]; UBQLN4 (IntAct/BioGRID/HPRD) [PMID 16713569]; USHBP1 (IntAct/BioGRID/HPRD) [PMID 16189514]; VPS52 (IntAct/BioGRID) [PMID 32296183]; ZNF444 (BioGRID) [PMID 33961781].
KLHL42 is in a complex with CUL3 (IntAct/CORUM) [PMID 14681455, 19261606, 24959344, 25940086, 29249570, 32071084]; RBX1 (IntAct) [PMID 14681455, 24959344, 25940086, 29249570, 32071084].